Relations of Homo sapiens PCK1 in curated interaction databases, through Pathway Commons

PCK1 interacts with ABCB7 (BioGRID) [PMID 21726808]; ACTB (BioGRID) [PMID 21726808]; AKT1 (BioGRID) [PMID 32322062]; ANGPTL7 (BioGRID) [PMID 33961781]; APP (BioGRID) [PMID 21832049]; ARL2BP (BioGRID) [PMID 33961781]; ATP2A1 (BioGRID) [PMID 21726808]; ATP6V0A4 (BioGRID) [PMID 33961781]; ATPSCKMT (BioGRID) [PMID 33961781]; BAG6 (BioGRID) [PMID 21726808]; BSG (BioGRID) [PMID 21726808]; C1QBP (BioGRID) [PMID 21726808]; C1R (BioGRID) [PMID 21988832]; CALM1 (BioGRID) [PMID 21726808]; CALM2 (BioGRID) [PMID 21726808]; CALM3 (BioGRID) [PMID 21726808]; CCDC51 (BioGRID) [PMID 33961781]; CCT2 (BioGRID) [PMID 21726808]; CCT4 (BioGRID) [PMID 21726808]; CCT5 (BioGRID) [PMID 21726808]; CIB3 (BioGRID) [PMID 33961781]; CLUAP1 (BioGRID) [PMID 33961781]; CNP (BioGRID) [PMID 33961781]; CPT1A (BioGRID) [PMID 21726808]; CRCP (BioGRID) [PMID 33961781].
PCK1 interacts with CST5 (BioGRID) [PMID 33961781]; CUL5 (IntAct/BioGRID) [PMID 21145461]; DCUN1D4 (BioGRID) [PMID 33961781]; DDX21 (BioGRID) [PMID 21726808]; DDX3X (BioGRID) [PMID 21726808]; DNAJA1 (BioGRID) [PMID 21726808]; DNAJC3 (BioGRID) [PMID 33961781]; DUSP15 (BioGRID) [PMID 33961781]; ELOC (BioGRID) [PMID 21726808]; EP300 (BioGRID) [PMID 21726808, 28240261]; FAF2 (BioGRID) [PMID 21726808]; FASN (BioGRID) [PMID 21726808]; FBXO25 (BioGRID) [PMID 23940030]; GIGYF2 (BioGRID) [PMID 21726808]; GNA12 (BioGRID) [PMID 21726808]; GNAI1 (BioGRID) [PMID 21726808]; GNAS (BioGRID) [PMID 21726808]; GPHN (BioGRID) [PMID 21726808]; HLA-B (BioGRID) [PMID 21726808]; HLA-C (BioGRID) [PMID 21726808]; HNF1A (BIND) [PMID 14988562]; HNF4A (BIND) [PMID 14988562]; HSP90AB2P (BioGRID) [PMID 21726808]; HSPA1L (BioGRID) [PMID 21726808]; HSPD1 (BioGRID) [PMID 21726808].
PCK1 interacts with IKBKG (IntAct/BioGRID) [PMID 20098747]; IL17C (BioGRID) [PMID 33961781]; INSIG1 (BioGRID) [PMID 32322062]; INSIG2 (BioGRID) [PMID 32322062]; IRS4 (BioGRID) [PMID 21726808]; LDHA (BioGRID) [PMID 21726808]; LPCAT1 (BioGRID) [PMID 21726808]; MAGED1 (BioGRID) [PMID 21726808]; MAGED2 (BioGRID) [PMID 21726808]; MRPS18B (BioGRID) [PMID 33961781]; MXD3 (BioGRID) [PMID 33961781]; MYEOV (BioGRID) [PMID 33961781]; MYLK2 (BioGRID) [PMID 21726808]; NDUFA11 (IntAct/BioGRID) [PMID 24344204]; NHLRC1 (BioGRID) [PMID 33961781]; NR4A1 (BioGRID) [PMID 28240261]; NUDT16L2P (BioGRID) [PMID 33961781]; NUP62 (BioGRID) [PMID 21726808]; ONECUT1 (BIND) [PMID 14988562]; PCK2 (IntAct/BioGRID) [PMID 28514442, 33961781]; PODN (BioGRID) [PMID 33961781]; PRDX2 (BioGRID) [PMID 33961781]; PSMA2 (BioGRID) [PMID 21726808]; PSMA5 (BioGRID) [PMID 21726808]; PSMB1 (BioGRID) [PMID 21726808].
PCK1 interacts with PSMB4 (BioGRID) [PMID 21726808]; PSMB7 (BioGRID) [PMID 21726808]; PSMC1 (BioGRID) [PMID 21726808]; PSMC2 (BioGRID) [PMID 21726808]; PSMC4 (BioGRID) [PMID 21726808]; PSMC5 (BioGRID) [PMID 21726808]; PSMD12 (BioGRID) [PMID 21726808]; PSMD14 (BioGRID) [PMID 21726808]; PSMD2 (BioGRID) [PMID 21726808]; PSMD6 (BioGRID) [PMID 21726808]; RPL10L (BioGRID) [PMID 21726808]; RPL14 (BioGRID) [PMID 21726808]; RPL23 (BioGRID) [PMID 21726808]; RPL4 (BioGRID) [PMID 21726808]; RPLP0 (BioGRID) [PMID 21726808]; RPS15A (BioGRID) [PMID 21726808]; RPS3 (BioGRID) [PMID 21726808]; RPS3A (BioGRID) [PMID 21726808]; RPS6 (BioGRID) [PMID 21726808]; SCAMP1 (BioGRID) [PMID 33961781]; SIRT2 (BioGRID) [PMID 21726808]; SKP1 (BioGRID) [PMID 21726808]; SMPD2 (BioGRID) [PMID 33961781]; SNX21 (BioGRID) [PMID 33961781]; SOCS2 (BioGRID) [PMID 33961781].
PCK1 interacts with SPATA1 (BioGRID) [PMID 33961781]; SQSTM1 (BioGRID) [PMID 21726808]; SRPRB (BioGRID) [PMID 21726808]; TCP1 (BioGRID) [PMID 21726808]; TGFA (BioGRID) [PMID 33961781]; TMLHE (BioGRID) [PMID 33961781]; TRIM8 (BioGRID) [PMID 33961781]; TSC22D3 (BioGRID) [PMID 21726808]; UBC (BioGRID) [PMID 21726808]; UBE2I (BioGRID) [PMID 28240261]; UBR5 (BioGRID) [PMID 21726808, 30552140]; USP11 (BioGRID) [PMID 21726808]; YWHAQ (BioGRID) [PMID 21726808]; ZDHHC16 (BioGRID) [PMID 33961781]; ZMYM2 (BioGRID) [PMID 33961781]; ZMYM5 (BioGRID) [PMID 33961781]; ZNF501 (BioGRID) [PMID 33961781]; ZNF585B (BioGRID) [PMID 33961781].